Organism: Homo sapiens
Source: Enrichr library Orphanet Augmented 2021
Set type: genes associated with a disease
Resource: http://www.orphadata.org/

Genes (101):
AADAT, AARS1, ACACA, AHCY, AJUBA, ANKRD13B, ANLN, ASIC1, ASNS, B4GALT2, B9D1, CBS, CBX2, CCNB1, CCT2, CCT3, CCT7, CDC20, CDC25A, CDC6, CDCA5, CDH24, CDK4, CDR2L, CHAC1,
CHCHD6, CTXN1, DBN1, DHCR24, DHCR7, DLL3, DNMT3B, DSCC1, DUSP9, ENO1, FAM171A2, FASN, FKBP10, FOXRED2, GARS1, GCAT, GCSH, GPT2, HACD3, HMGB3, HSPD1, IARS1, IPO5, KIF20A, KIF2C,
KIF4A, KIF7, MCM4, MEX3A, MPP2, MTHFD1L, MYL6B, NIPSNAP1, NME1, NPAS1, NT5DC2, PACSIN3, PAICS, PBK, PHGDH, PIMREG, POGLUT2, POLD2, PSAT1, PSPH, PYCR1, RAC3, RAD54L, RCOR2, SAE1,
SCD, SHMT2, SIX5, SLC6A9, SPTBN2, STC2, TEAD4, TEDC2, TICRR, TLCD3A, TMEM198, TMEM237, TMEM97, TRAP1, TRIP13, TUBB, TUBG1, TYMS, UCK2, UNG, WASF1, XPOT, YARS1, YWHAE, ZNF887P,
ZNRF3

Set: 3-phosphoglycerate dehydrogenase deficiency, infantile/juvenile form ORPHA:79351
